Organism: Homo sapiens
Source: Harmonizome dataset MiRTarBase microRNA Targets
Set type: microRNA
Association: target gene-microRNA associations from low-throughput or high-throughput microRNA targeting studies
Measurement: association by data aggregation

Genes (13):
ACOX1, CACNG8, DDT, DLST, GPI, H2AC14, H2BC17, KIAA1671, NDE1, RNASEK, SAMD4B, SRGAP1, USP6NL

Gene list: hsa-miR-92b-5p
Link: http://mirtarbase.mbc.nctu.edu.tw/php/detail.php?mirtid=MIRT037790
